# KPNA3

Organism: Homo sapiens
Source: Harmonizome dataset Pathway Commons Protein-Protein Interactions
Set type: interacting protein
Association: protein-protein associations from low-throughput or high-throughput protein-protein interaction data
Measurement: association by data aggregation

karyopherin alpha 3 (importin alpha 4). The transport of molecules between the nucleus and the cytoplasm in eukaryotic cells is mediated by the nuclear pore complex (NPC), which consists of 60-100 proteins. Small molecules (up to 70 kD) can pass through the nuclear pore by nonselective diffusion while larger molecules are transported by an active process. The protein encoded by this gene belongs to the importin alpha family, and is involved in nuclear protein import. [provided by RefSeq, Jan 2009] (NCBI Entrez Gene Database, 3839)

Genes (453):
ZNF747, INCENP, HNRNPH3, NIPBL, YWHAZ, WDR5, MEPCE, PLRG1, HMG20A, H2AZ2, CUL3, NME2, RB1, H2AC20, ZNF688, ERCC1, PRKACA, ASPRV1, SRRM2, NUP35, H2AC7, NUP155, ZNF649, ARHGAP29, RPL23,
RCOR1, F7, DIAPH3, NUP58, BICD2, ZNF274, BMS1, IGHG2, GATAD2B, TGM2, IGLC2, H1-6, ERCC3, POGZ, H2AC4, HSPBP1, FLG, NSL1, CHD3, HNRNPA2B1, EMSY, MRPS31, CHAF1B, NUP107, H2AJ,
NFKB2, MRPS34, H2AC19, UBC, SMARCA4, AMOT, TPR, TRERF1, KEAP1, ZNF227, NAT10, DEFA3, ARRB1, HMG20B, PWWP2A, PPP2R3A, NUP214, PRTN3, HDIP1, PFDN5, MTA3, ZNF829, UBE2I, USP42, AHDC1,
NUP93, ZFP1, TSSC4, DNAJB6, ZYX, HNRNPAB, HTT, UBR5, DEFA4, WDR18, MTA1, ZNF45, HSPD1, DCAF1, DEFA1, TRMT61A, CRYZ, HP, GAPDH, IGHA1, DYNC1H1, CDKN1B, SQSTM1, ZNF462, SIRT1,
ZMYND11, PIP, YWHAQ, SERPINA1, FUS, MCF2L2, ZNF568, RAD50, H2AC12, ZNF689, HSPA1L, KRT4, GRM1, MVP, HSF1, RAN, ZNF585B, ZNF592, ZNF764, NUP54, NUP37, ZNF773, NUP133, CTSG, RAE1,
ACP2, H2BC9, AAAS, CSNK2B, IGHM, SUMO1, SEH1L, AHCYL2, SGO1, SIRT7, RPL5, KPNB1, LAMA3, RREB1, BCL11A, KPNA2, ALB, SUDS3, ING1, PPP2CB, H2BC12, LYZ, EIF5B, PRKCI, CBX5,
TP53BP1, RPL17, H2AC14, KIFC1, ADH5, RGPD6, H2AC25, MIDEAS, PRR14, CBX3, CALML3, TAF1, KDM5A, NACC1, MRTO4, MYC, ZNF687, NARF, ZNF620, SIN3B, ZNF324, NLN, ADNP, RANGAP1, DSN1,
PFDN6, HDAC2, NUP85, TEX10, SSH1, NUP160, RELA, PPP2R5E, ELANE, RBBP4, AGL, DTNA, MTA2, ZNF8, CTCF, ATG7, VBP1, NCAPD3, MYH11, MMS19, H2BC13, ZNF460, ZBTB2, LMNA, CACNA1C,
IDH2, ZNF195, RERE, CPNE3, ANXA1, STAT1, H2BC18, ZNF516, AHCYL1, NUSAP1, MBD2, SAP30L, H3-4, SMARCA2, PMF1, C2orf69, NUP62, ZNF609, ZNF521, TRIM28, LRP2, TF, MAU2, SLC25A13, KPNA1,
NUP43, CHCHD2, SINHCAF, YWHAE, RELB, SUZ12, ZBTB35, BCL7A, BCL11B, NINL, RCC1, GSE1, ACTL6A, ZNF585A, FABP5, ZBED4, IGKC, HSPA5, TUBA1C, EHMT1, MCM4, TBL1XR1, H2BC5, AICDA, TGM3,
PFN1, NOP2, SAP30, H2BC14, MYO1C, KPNA5, RBBP7, GTF2H1, H2AC13, SYNCRIP, XRCC6, FAM50B, CDSN, ZNF217, NUP50, SUV39H1, SERPINB4, TNRC18, ZNF512B, INTS1, BEND3, GATAD1, MIS12, NUP188, SUV39H2,
RANBP9, RPL26L1, MKLN1, HNRNPH2, ZNF625, H2BC7, DNTTIP1, MYOD1, NUP205, NFE2L2, NPM1, AURKB, CMYA5, MAGED1, POM121, ZNF569, CSNK2A1, MKI67, HDAC1, SLX4IP, STAT2, HSF2, IKZF1, ZNF324B, TUBB,
FECH, GATA6, H2AC6, ZNF724, CA2, H2BC15, NUP98, COPG1, SUMO3, YWHAB, SERPINB5, S100A8, MIER3, GATAD2A, TIMM44, COIL, EPHA2, RPL26, TNIP2, USP9Y, CHAMP1, ZNF264, TUT4, NUP153, IPO7,
CALML5, H2BC3, H4C6, KPNA6, SLX4, PHF21A, ZFP82, MAP7D3, IKBKG, RIOX1, CDYL, ZNF518A, EHMT2, ZNF280D, MAX, BARD1, ZNF552, SET, ING2, MRPS35, TOP2A, PGAM5, NFKBIE, IGKV1-5, MRPS14,
H1-1, TIMM50, FAT1, ARID4B, REL, CBX1, NHS, MRPS26, BRMS1, RSL1D1, NUP88, KPNA4, ADNP2, SCAI, ZNF483, IKZF2, ELL3, ESD, RCOR3, ERCC4, CHAF1A, PARP1, WIZ, HSPA4L, IGLC1,
NUP210, ZNF827, UBE2O, NUP42, DSC1, MBD3, PHF12, ZMYM2, LUZP2, PFDN2, CCDC148, HLA-B, MPO, IGHG1, DYNLL1, MDM4, FMN1, SENP7, MCM6, ACADM, HNRNPH1, ARID4A, YWHAG, BAG3, CDK2AP1,
NFKBIA, H2AC21, NEFH, H2AZ1, ARRB2, CHUK, CTBP1, YBX1, NFKB1, CKB, LRRC47, DMBT1, ZMYND8, PPP2R5A, IPO8, NUTF2, ZMYM3, MSH2, NXF1, LRIF1, RCOR2, LTF, NFKBIB, MRPS21, PPP2CA,
BRMS1L, ZNF566, RPS17, CAND1, SAP130, BBX, HNRNPC, ZNF302, HERC2, ARID5B, RLF, CHD4, HSPB1, DIMT1, DAAM1, WRN, MIER2, MIER1, ACACA, DYNLL2, YTHDC2, SIN3A, IGLC6, ISG15, CDCA8,
RANBP2, KDM1A, RANBP1

Link: http://www.ncbi.nlm.nih.gov/gene/3839
